# genes down-regulated in glomeruli of WT1het mouse model of FSGS, at age of 4 weeks

Organism: Homo sapiens
Source: Enrichr library Enrichr Users Contributed Lists 2020
Set type: gene lists contributed by users
Resource: https://maayanlab.cloud/Enrichr

Genes (422):
AADAT, AAGAB, ABCA5, ABCA9, ABI2, ABLIM3, ABR, ACADM, ACKR2, ACKR5, ACSL6, ACSM3, ACVR1B, ADAMTS16, ADAMTS17, ADCY1, ADGRF5, ADGRL3, ADRA2C, AGER, AIFM3, AK1, ALAD, AMOTL1, AMPH,
ANGPTL2, ANKDD1B, ANKRD63, ANO1, ANXA4, ARL4D, ARPP21, ARRB1, ART3, ASB10, ASTN2, ATP13A3, ATP2A3, ATP8A1, BAZ2A, BBOX1, BLMH, BMPR1B, BRWD1, BTAF1, BTNL9, BTRC, C1QTNF7, CADPS, CAPN3,
CARNS1, CBLN4, CCDC170, CCNB1IP1, CD36, CDON, CDR2, CEACAM1, CEACAM5, CEACAM6, CEACAM7, CEP85L, CERS6, CFH, CHN1, CNDP2, CNTNAP1, COL25A1, COX4I2, CPNE3, CPNE8, CSDC2, CTNNAL1, CTSL, CTSV,
CTTNBP2, CYP2S1, CYP4B1, CYSTM1, DBNDD2, DHCR7, DLC1, DLGAP1, DLK2, DLL4, DNAH2, DNASE1L1, DOCK5, DPYSL2, DUSP15, ECI2, EDNRB, EFCAB5, EFEMP1, EFNA1, ELF4, ELMO1, ELMO2, EPHA3, EPHB1,
EPHX1, EPHX2, EPN3, ERICH4, EYA1, EZH1, FA2H, FAM171B, FAM81A, FBXO32, FBXO4, FDFT1, FERMT3, FLRT1, FLT1, FMNL2, FNDC5, FRMPD2, FRMPD2B, FRY, FTCD, FXYD6, FXYD6P3, FYN, GAB2,
GAB4, GABPB2, GABRA4, GAD1, GAL, GAS7, GBX1, GDA, GDF11, GDF5, GFPT2, GGT5, GIMAP5, GJA3, GLB1L2, GLB1L3, GLCCI1, GPR39, GRHL1, GRIP1, GSDMD, GSN, GSS, HBEGF, HEY2,
HILPDA, HIPK4, HPCA, HRH1, HRH2, HSD11B1, HSD17B11, HSPA12A, IFI44, IGFBP6, IKBKB, IL25, INPP4A, INPP5K, ISYNA1, ITGB7, ITGB8, ITPR3, JAM2, JMJD7-PLA2G4B, KANSL3, KCNG2, KCNJ8, KCNMB2, KCNRG,
KDM6A, KDM7A, KDR, KIRREL2, KLF7, KMT2C, KRABD3, KRT80, LAMA3, LDAH, LEF1, LIFR, LINGO2, LIX1, LMNTD1, LRCH1, LRRC1, LRRC49, LUZP2, LYPD6, LYPD6B, LYRM9, MAGI2, MALT1, MAML3,
MAP3K20, MAPT, MAST4, MC4R, MCC, MCTP2, MEGF10, MEP1A, METRNL, MFNG, MGAM, MGAT1, MGAT4A, MGLL, MICU1, MMAA, MME, MMP16, MNMIP1, MOB2, MOCS2, MRC1, MTCL1, MTUS1, MYCL,
MYCLP1, MYLK, MYLK3, MYO6, NAB2, NARS2, NCAM1, NCF2, NCK2, NCOA2, NDRG3, NECTIN4, NEK1, NELL2, NEU2, NGB, NKAIN2, NOTCH2, NRP1, NSUN6, NTF3, NTNG2, NTRK3, OAZ2, OPTN,
P2RY1, PADI4, PAG1, PAK1, PARD3B, PCDH9, PCDHB6, PCMTD1, PCP4, PCSK6, PDGFC, PDGFD, PDGFRA, PDGFRB, PDZD2, PEX14, PGF, PHACTR2, PHKA2, PIK3CD, PITPNC1, PKNOX2, PKP2, PLA2G4B, PLA2G7,
PLAT, PLAUR, PLCB1, PLCB2, PLCE1, PLD6, PLEKHA5, PLEKHG5, PLEKHO1, PLK2, PLPP3, PLPPR4, PLXDC2, PNKD, POLA2, POSTN, PPFIBP2, PPP1R13B, PRDM1, PRSS48, PSG1, PSG3, PSG4, PSG6, PSG7,
PSG8, PSG9, PTCH1, PTGER2, PTGR2, PTPN14, PTPRZ1, PTS, RAB3B, RAB6B, RABIF, RAMP2, RAPGEF4, RAPH1, RARRES1, RASGRF2, RASGRP3, RASL12, RASSF2, RASSF8, RDX, REM1, RGL1, RGS4, RGS5,
RHBDL3, RHPN2, RHPN2P1, RIN2, RPAP3, RPS6KA3, RYBP, RYR3, SAMD12, SAMD5, SCEL, SDC1, SERPINF2, SERPINI1, SFMBT2, SH3TC2, SHISA3, SLC15A2, SLC25A37, SLC27A2, SLC31A2, SLC37A2, SLC39A12, SLC41A2, SLC44A2,
SLC46A3, SLC68A1, SLC7A13, SMARCA2, SNCAIP, SNED1, SNRK, SNX19, SNX31, SOX8, SP6, SPARCL1, SPATS2L, SRMS, ST3GAL3, ST3GAL6, ST6GAL1, ST6GALNAC6, ST8SIA4, STAC2, STAP2, SULF1, SYBU, SYNE1, SYT15,
SYT15B, TBC1D1, TBC1D30, TBX3, TCF23, TEK, TENM2, TGFA, TGFBR3, THSD7A, TKFC, TLE4, TLR7, TM4SF1, TMEFF2, TMEM108, TMEM120B, TMEM132E, TMEM164, TMEM182, TMEM255B, TMEM26, TMEM71, TMIGD1, TMOD2,
TOLLIP, TRAV13-1, TRAV13-2, TRAV9-2, TRIB2, TRPM4, TSHB, TSHZ2, TSPAN15, UBIAD1, UNC13B, VAMP8, VANGL2, VDR, VGLL4, VTCN1, WDR37, WIF1, WNT8B, WT1, ZMAT4, ZZEF1
